Relations of Homo sapiens PROCR in curated interaction databases, through Pathway Commons

PROCR interacts with ABCB8 (BioGRID) [PMID 22939629]; AHCY (IntAct) [PMID 28877994]; ALKBH5 (IntAct/BioGRID) [PMID 30021884]; ANLN (BioGRID) [PMID 31586073]; APC (IntAct/DIP) [PMID 19116273]; ARID4A (IntAct/BioGRID) [PMID 30021884]; ATP6V1H (BioGRID) [PMID 22939629]; BRCA2 (HPRD) [PMID 14651845]; CAV1 (IntAct/BioGRID) [PMID 20826780]; CBX1 (HPRD) [PMID 14651845]; CCNL2 (BioGRID) [PMID 26186194]; CD27 (BioGRID) [PMID 26186194]; CTSB (BioGRID) [PMID 22939629]; CTTN (IntAct) [PMID 28877994]; DMTN (IntAct/BioGRID/HPRD) [PMID 16169070]; F2R (IntAct/DIP/BioGRID) [PMID 17299037, 20826780]; FBXL4 (IntAct/BioGRID) [PMID 28514442]; FYTTD1 (BioGRID) [PMID 26186194]; GDE1 (BioGRID) [PMID 26186194]; GJB7 (IntAct/BioGRID) [PMID 28514442]; HDAC6 (BioGRID) [PMID 35676659]; HOXB5 (BioGRID) [PMID 26186194]; HSPA1A (BioGRID) [PMID 32687490]; HSPA1B (BioGRID) [PMID 32687490]; HSPA7 (BioGRID) [PMID 32687490].
PROCR interacts with IL31RA (IntAct/BioGRID) [PMID 28514442]; LGALS8 (BioGRID) [PMID 26186194]; MYC (BioGRID) [PMID 35013218]; NAPA (IntAct) [PMID 28877994]; NAPG (IntAct) [PMID 28877994]; NMRAL1 (BioGRID) [PMID 31796584]; OR51E2 (BioGRID) [PMID 26186194]; PCDHGC3 (IntAct/BioGRID) [PMID 28514442]; PHF19 (BioGRID) [PMID 26186194]; PHGDH (IntAct) [PMID 28877994]; PLEKHA7 (IntAct) [PMID 28877994]; PROC (BIND/BioGRID/HPRD) [PMID 10681521, 11099506, 12034704]; PRXL2B (BioGRID) [PMID 26186194]; PSMD9 (IntAct) [PMID 25009770]; RAB11B (BioGRID) [PMID 26186194]; RNF4 (BioGRID) [PMID 29180619]; RPN1 (IntAct) [PMID 28877994]; RPRD1B (IntAct) [PMID 28877994]; RPSA (IntAct) [PMID 28877994]; RRBP1 (IntAct) [PMID 28877994]; RSPRY1 (IntAct) [PMID 28877994]; SAFB (IntAct) [PMID 28877994]; SDC4 (IntAct) [PMID 28877994]; SDHA (BioGRID) [PMID 22939629]; SEC13 (IntAct) [PMID 28877994].
PROCR interacts with SEC23A (IntAct) [PMID 28877994]; SEC23B (IntAct) [PMID 28877994]; SEC24C (IntAct) [PMID 28877994]; SEH1L (IntAct) [PMID 28877994]; SEMA7A (IntAct) [PMID 28877994]; SEPHS1 (IntAct) [PMID 28877994]; SEPTIN2 (IntAct) [PMID 28877994]; SEPTIN7 (IntAct) [PMID 28877994]; SERPINH1 (IntAct) [PMID 28877994]; SET (IntAct) [PMID 28877994]; SETD1A (IntAct) [PMID 28877994]; SF1 (IntAct) [PMID 28877994]; SFPQ (IntAct) [PMID 28877994]; SGF29 (IntAct) [PMID 28877994]; SGTA (IntAct) [PMID 28877994]; SH3GL1 (IntAct) [PMID 28877994]; SH3KBP1 (IntAct) [PMID 28877994]; SHC1 (IntAct/BioGRID) [PMID 31980649]; SHKBP1 (IntAct) [PMID 28877994]; SIPA1L3 (IntAct) [PMID 28877994]; SLBP (IntAct) [PMID 28877994]; SMN1 (IntAct) [PMID 28877994]; SMN2 (IntAct) [PMID 28877994]; SMTN (IntAct) [PMID 28877994]; SNRNP70 (IntAct) [PMID 28877994].
PROCR interacts with SNW1 (IntAct) [PMID 28877994]; SNX9 (IntAct) [PMID 28877994]; SORBS1 (IntAct) [PMID 28877994]; SORBS2 (IntAct) [PMID 28877994]; SPINT1 (IntAct) [PMID 28877994]; SPTAN1 (IntAct) [PMID 28877994]; SPTBN1 (IntAct) [PMID 28877994]; SQSTM1 (IntAct) [PMID 28877994]; SRC (IntAct) [PMID 28877994]; SRRM2 (IntAct) [PMID 28877994]; SRRT (IntAct) [PMID 28877994]; SSR1 (IntAct) [PMID 28877994]; STOML2 (IntAct) [PMID 28877994]; STON2 (IntAct) [PMID 28877994]; TGOLN2 (BioGRID) [PMID 35696571]; TMEM185A (BioGRID) [PMID 26186194]; TRIM67 (BioGRID) [PMID 36215168]; VKORC1 (BioGRID) [PMID 21103663]; ZDHHC5 (IntAct) [PMID 31402609]; ZMYND11 (HPRD) [PMID 14651845].